# ribonuclease MRP activity

Organism: Mus musculus
Source: Gene Ontology annotations
Aspect: molecular function
Evidence codes: IBA biological aspect of ancestor; IEA electronic annotation; ISA sequence alignment

Catalysis of the site-specific cleavage of RNA by a catalytic RNA-mediated mechanism; substrates include the A3 site in the ITS1 of pre-rRNA.

Genes annotated directly (3):
- Rmrp (RNA component of mitochondrial RNAase P): enables, IEA
- Pop5 (processing of precursor 5, ribonuclease P/MRP family (S. cerevisiae)): enables, ISA PMID:11413139
- Rpp40 (ribonuclease P 40 subunit): contributes to, IBA

Identifier: GO:0000171
Synonyms: RNase MRP
Parent terms: is a RNA endonuclease activity; is a hydrolase activity, acting on ester bonds
